Relations of Homo sapiens TJP2 in curated interaction databases, through Pathway Commons

TJP2 interacts with ACACA (BioGRID) [PMID 35831314]; ACBD3 (BioGRID) [PMID 35831314]; ACTB (IntAct/BioGRID) [PMID 26496610]; AFDN (BioGRID) [PMID 34079125]; AGPAT1 (BioGRID) [PMID 33961781]; AHCY (IntAct) [PMID 28877994]; ALMS1 (BioGRID) [PMID 34079125]; AMOT (BioGRID) [PMID 34079125]; ANAPC15 (BioGRID) [PMID 33961781]; ANKRD50 (BioGRID) [PMID 33961781]; ANLN (BioGRID) [PMID 31586073]; ANTXR1 (BioGRID) [PMID 34285210]; APC (BioGRID) [PMID 34079125]; ARF3 (BioGRID) [PMID 35844135]; ARF6 (BioGRID) [PMID 35844135]; ARFGEF3 (BioGRID) [PMID 34079125]; ARHGAP12 (IntAct/BioGRID) [PMID 32203420, 33961781, 34079125]; ARHGAP17 (BioGRID) [PMID 34079125]; ARHGAP21 (BioGRID) [PMID 34079125]; ARHGAP35 (BioGRID) [PMID 34079125]; ARL13B (BioGRID) [PMID 35844135]; BCAS3 (BioGRID) [PMID 34079125]; BCAS4 (BioGRID) [PMID 34079125]; BCKDK (BioGRID) [PMID 35271311]; BCR (IntAct) [PMID 15494376].
TJP2 interacts with BEX1 (BioGRID) [PMID 33961781]; BICD1 (BioGRID) [PMID 28718761]; BICD2 (BioGRID) [PMID 28718761]; BIN3 (BioGRID) [PMID 35271311]; BMI1 (IntAct) [PMID 34316702]; BTF3 (BioGRID) [PMID 33644029]; C1orf198 (BioGRID) [PMID 34079125]; CALD1 (BioGRID) [PMID 35271311]; CAPN13 (IntAct/BioGRID) [PMID 28514442]; CAPZB (BioGRID) [PMID 35271311]; CAST (BioGRID) [PMID 35831314]; CBL (BioGRID) [PMID 34079125]; CC2D1A (BioGRID) [PMID 34079125]; CCDC25 (BioGRID) [PMID 34079125]; CCDC85C (BioGRID) [PMID 34079125]; CCNB1 (BioGRID) [PMID 34079125]; CCNB2 (BioGRID) [PMID 34079125]; CCNF (BioGRID) [PMID 36114006]; CCR1 (BioGRID) [PMID 33961781]; CD2AP (BioGRID) [PMID 34079125]; CD74 (IntAct/BioGRID) [PMID 30833792]; CDH1 (BioGRID) [PMID 25468996]; CDK15 (IntAct/BioGRID) [PMID 28514442]; CDK6 (IntAct/BioGRID) [PMID 22094256]; CENPJ (BioGRID) [PMID 34079125].
TJP2 interacts with CEP128 (IntAct/BioGRID) [PMID 26638075]; CEP135 (IntAct/BioGRID) [PMID 26638075, 35709258]; CEP55 (BioGRID) [PMID 34079125]; CFAP141 (BioGRID) [PMID 33961781]; CFAP97 (BioGRID) [PMID 34079125]; CFTR (IntAct) [PMID 29924966, 36012204]; CGN (BioGRID) [PMID 11042084, 34079125]; CHM (IntAct) [PMID 19615732]; CHMP4B (BioGRID) [PMID 31586073]; CHMP5 (BioGRID) [PMID 35831314]; CIT (BioGRID) [PMID 31586073]; CLDN1 (BioGRID/HPRD) [PMID 10601346]; CLDN2 (BioGRID) [PMID 22731716]; CLK1 (BioGRID) [PMID 26167880]; CNTRL (IntAct/BioGRID) [PMID 26638075]; COL8A1 (BioGRID) [PMID 33961781]; CPNE8 (BioGRID) [PMID 34079125]; CRACD (BioGRID) [PMID 34079125]; CSK (IntAct/BioGRID) [PMID 31980649]; CTNNA1 (BioGRID/HPRD) [PMID 10026224, 37381005]; CTNNB1 (BioGRID) [PMID 34079125]; CTTN (IntAct) [PMID 28877994]; CUEDC2 (BioGRID) [PMID 34079125]; CXADR (BioGRID) [PMID 34079125]; CYCS (BioGRID) [PMID 33961781].
TJP2 interacts with DCAF15 (IntAct/BioGRID) [PMID 26186194, 28514442, 31452512]; DCTN1 (BioGRID) [PMID 35831314]; DDRGK1 (BioGRID) [PMID 32807901]; DDX23 (BioGRID) [PMID 35831314]; DIP2A (BioGRID) [PMID 34079125]; DISC1 (IntAct/BioGRID) [PMID 29961565]; DLG5 (BioGRID) [PMID 34079125]; DNMBP (BioGRID) [PMID 34079125]; DVL3 (BioGRID) [PMID 34079125]; DYRK1A (BioGRID) [PMID 30979931]; ECT2 (BioGRID) [PMID 31586073]; EDF1 (BioGRID) [PMID 34079125]; EFHD1 (BioGRID) [PMID 34079125]; EIF1B (BioGRID) [PMID 26344197]; EIF4G2 (BioGRID) [PMID 34079125]; ENG (IntAct/BioGRID) [PMID 31540324]; ENTR1 (BioGRID) [PMID 34079125]; EPB41 (BioGRID/HPRD) [PMID 10874042]; EPB41L5 (BioGRID) [PMID 31462741, 34079125]; EXOSC5 (IntAct/BioGRID) [PMID 26496610]; EZH1 (BioGRID) [PMID 33961781]; FABP6 (IntAct) [PMID 31585087]; FAM107B (BioGRID) [PMID 34079125]; FAM114A2 (HPRD) [PMID 12023291]; FBF1 (IntAct/BioGRID) [PMID 26638075].
TJP2 interacts with FGD5 (BioGRID) [PMID 33762435]; FNBP1 (BioGRID) [PMID 34079125]; FNBP1L (BioGRID) [PMID 34079125]; G3BP1 (BioGRID) [PMID 35831314]; GAGE2D (BioGRID) [PMID 33961781]; GAGE5 (BioGRID) [PMID 33961781]; GAGE8 (BioGRID) [PMID 33961781]; GDI2 (BioGRID) [PMID 34079125]; GJA1 (BioGRID) [PMID 34079125]; GLDC (BioGRID) [PMID 34244482]; GNL2 (BioGRID) [PMID 33961781]; GOT1 (BioGRID) [PMID 33961781]; GTF2H5 (BioGRID) [PMID 35271311]; H2AJ (BioGRID) [PMID 33961781]; HABP4 (BioGRID) [PMID 28695742]; HGS (BioGRID) [PMID 19019082]; HMGB1 (IntAct/BioGRID) [PMID 29721183]; HOOK1 (BioGRID) [PMID 28718761]; HOOK3 (BioGRID) [PMID 28718761]; HSPA5 (BioGRID) [PMID 36042349]; HSPA8 (BioGRID) [PMID 32687490]; HSPB1 (IntAct/BioGRID) [PMID 25277244]; IFI27L1 (BioGRID) [PMID 33961781]; IFI30 (IntAct/BioGRID) [PMID 26186194, 28514442, 33961781]; IFI6 (BioGRID) [PMID 33961781].
TJP2 interacts with IFT57 (BioGRID) [PMID 34079125]; IFT74 (BioGRID) [PMID 34079125]; IMPDH2 (BioGRID) [PMID 34079125]; INS (BioGRID) [PMID 32457219]; INTS3 (BioGRID) [PMID 35831314]; IQGAP1 (IntAct/BioGRID) [PMID 26496610]; JCAD (BioGRID) [PMID 34079125]; JPH3 (BioGRID) [PMID 33961781]; JPH4 (IntAct/BioGRID) [PMID 28514442]; KBTBD7 (IntAct/BioGRID) [PMID 20562859, 28514442]; KCMF1 (BioGRID) [PMID 22863883]; KCNK3 (IntAct) [PMID 36012204]; KIAA1671 (IntAct/BioGRID) [PMID 24255178, 34079125]; KIF14 (IntAct/BioGRID) [PMID 24255178, 31586073, 34079125, 35271311]; KIF20A (BioGRID) [PMID 31586073]; KIF23 (BioGRID) [PMID 31586073]; KNTC1 (BioGRID) [PMID 34079125]; KRAS (BioGRID) [PMID 34079125]; KRTAP19-7 (BioGRID) [PMID 33961781]; L1TD1 (IntAct) [PMID 25702638]; LASP1 (IntAct/BioGRID) [PMID 22665060, 34079125]; LATS1 (IntAct/BioGRID) [PMID 24255178, 34079125]; LATS2 (BioGRID) [PMID 24255178]; LIMCH1 (BioGRID) [PMID 34079125]; LINC02910 (BioGRID) [PMID 33961781].
TJP2 interacts with LMO7 (BioGRID) [PMID 34079125]; LPP (IntAct/BioGRID) [PMID 22665060, 34079125]; LRRC47 (BioGRID) [PMID 26344197]; LUZP1 (BioGRID) [PMID 34079125]; LUZP4 (BioGRID) [PMID 25662211]; MAGI1 (BioGRID) [PMID 34079125, 35271311]; MAGIX (IntAct/BioGRID) [PMID 26186194, 28514442]; MALL (BioGRID) [PMID 33961781]; MAPK8 (IntAct/BioGRID) [PMID 26496610]; MAPT (IntAct) [PMID 35063084]; MATR3 (BioGRID) [PMID 35831314]; MB21D2 (BioGRID) [PMID 34079125]; MBNL1 (BioGRID) [PMID 33961781]; MCM2 (BioGRID) [PMID 35831314]; MCM3 (BioGRID) [PMID 26344197]; MCM4 (BioGRID) [PMID 35831314]; MCM6 (BioGRID) [PMID 35831314]; MCM7 (BioGRID) [PMID 35831314]; MEN1 (BioGRID) [PMID 35850772]; MTMR1 (BioGRID) [PMID 34079125]; MTMR6 (BioGRID) [PMID 34079125]; MYC (BioGRID) [PMID 35013218]; MYO18A (IntAct/BioGRID) [PMID 26496610]; MYO19 (IntAct/BioGRID) [PMID 26496610]; MYO1C (IntAct/BioGRID) [PMID 26496610].
TJP2 interacts with NAPA (IntAct) [PMID 28877994]; NAPG (IntAct) [PMID 28877994]; NCK2 (BioGRID) [PMID 34079125]; NEBL (BioGRID) [PMID 34079125]; NECTIN2 (BioGRID) [PMID 34079125]; NEDD1 (BioGRID) [PMID 34079125]; NR2C2 (BioGRID) [PMID 30463901]; NR3C1 (IntAct) [PMID 20195357]; NUDT12 (IntAct/BioGRID) [PMID 26186194, 28514442, 33961781]; OBSL1 (BioGRID) [PMID 24711643]; OCLN (BioGRID/HPRD) [PMID 10026224, 10575001, 14512431, 23758859, 34079125]; ODF2 (IntAct/BioGRID) [PMID 26638075]; PAK4 (BioGRID) [PMID 34079125]; PALM2AKAP2 (BioGRID) [PMID 34079125]; PARD3 (BioGRID) [PMID 34079125]; PDLIM5 (BioGRID) [PMID 34079125]; PEAK1 (BioGRID) [PMID 34079125]; PFN1 (BioGRID) [PMID 34079125]; PGAM5 (IntAct/BioGRID) [PMID 24255178, 35271311]; PGK1 (BioGRID) [PMID 34079125]; PHGDH (IntAct) [PMID 28877994]; PIGT (BioGRID) [PMID 33961781]; PKHD1 (BioGRID) [PMID 34079125]; PLEKHA4 (BioGRID) [PMID 31091453]; PLEKHA7 (IntAct) [PMID 28877994].
TJP2 interacts with PLOD1 (IntAct/BioGRID) [PMID 24255178]; PPP1R13B (BioGRID) [PMID 34079125]; PPP1R9B (BioGRID) [PMID 34079125]; PRKD1 (IntAct/BioGRID) [PMID 31980649, 33961781]; PRKN (BioGRID) [PMID 35256949, 35509820]; PRKRIP1 (BioGRID) [PMID 35831314]; PRNP (IntAct/BioGRID) [PMID 29791485]; PSENEN (BioGRID) [PMID 33961781]; PSMC2 (BioGRID) [PMID 35831314]; PTP4A3 (BioGRID) [PMID 33961781]; PTPN3 (BioGRID) [PMID 28675297]; PUS7 (BioGRID) [PMID 26344197]; RAE1 (BioGRID) [PMID 19615732]; RAF1 (BioGRID) [PMID 36244648]; RAPGEF6 (BioGRID) [PMID 34079125]; RASSF8 (BioGRID) [PMID 34079125]; RBM39 (BioGRID) [PMID 28302793]; RHOA (BioGRID) [PMID 31871319]; RHOB (BioGRID) [PMID 31871319, 34079125]; RHOC (BioGRID) [PMID 31871319]; RPAP2 (BioGRID) [PMID 34079125]; RPL18 (IntAct/BioGRID) [PMID 30021884]; RPN1 (IntAct) [PMID 28877994]; RPRD1B (IntAct) [PMID 28877994]; RPSA (IntAct) [PMID 28877994].
TJP2 interacts with RRBP1 (IntAct) [PMID 28877994]; RSPRY1 (IntAct) [PMID 28877994]; SAFB (IntAct/HPRD) [PMID 12403786, 28877994]; SCRIB (IntAct/BioGRID/HPRD) [PMID 15975580, 33961781, 34079125]; SDC4 (IntAct) [PMID 28877994]; SEC13 (IntAct) [PMID 28877994]; SEC23A (IntAct) [PMID 28877994]; SEC23B (IntAct) [PMID 28877994]; SEC24C (IntAct) [PMID 28877994]; SEH1L (IntAct) [PMID 28877994]; SEMA7A (IntAct) [PMID 28877994]; SEPHS1 (IntAct) [PMID 28877994]; SEPTIN2 (IntAct) [PMID 28877994]; SEPTIN7 (IntAct) [PMID 28877994]; SERBP1 (BioGRID) [PMID 28695742]; SERF2 (BioGRID) [PMID 33961781]; SERPINH1 (IntAct) [PMID 28877994]; SET (IntAct) [PMID 28877994]; SETD1A (IntAct) [PMID 28877994]; SF1 (IntAct) [PMID 28877994]; SFN (IntAct/BioGRID) [PMID 15778465]; SFPQ (IntAct) [PMID 28877994]; SGF29 (IntAct) [PMID 28877994]; SGTA (IntAct) [PMID 28877994]; SH3D19 (BioGRID) [PMID 34079125].
TJP2 interacts with SH3GL1 (IntAct) [PMID 28877994]; SH3KBP1 (IntAct/BioGRID/HPRD) [PMID 12829691, 28877994, 34079125]; SHKBP1 (IntAct) [PMID 28877994]; SIPA1L1 (BioGRID) [PMID 34079125]; SIPA1L3 (IntAct/BioGRID) [PMID 28877994, 34079125]; SIRT7 (BioGRID) [PMID 22586326]; SLBP (IntAct) [PMID 28877994]; SLITRK2 (BioGRID) [PMID 33961781]; SMG7 (BioGRID) [PMID 34079125]; SMN1 (IntAct) [PMID 28877994]; SMN2 (IntAct) [PMID 28877994]; SMTN (IntAct) [PMID 28877994]; SNAI2 (BioGRID) [PMID 23851495]; SNAI3 (IntAct/BioGRID) [PMID 26186194, 28514442, 33961781]; SNRNP70 (IntAct) [PMID 28877994]; SNW1 (IntAct) [PMID 28877994]; SNX27 (BioGRID) [PMID 34315543]; SNX9 (IntAct) [PMID 28877994]; SORBS1 (IntAct/BioGRID) [PMID 28877994, 34079125]; SORBS2 (IntAct) [PMID 28877994]; SPCS1 (BioGRID) [PMID 33961781]; SPDL1 (BioGRID) [PMID 30258100]; SPINT1 (IntAct) [PMID 28877994]; SPTAN1 (IntAct) [PMID 28877994]; SPTBN1 (IntAct) [PMID 28877994].
TJP2 interacts with SQSTM1 (IntAct) [PMID 28877994]; SRC (IntAct) [PMID 28877994]; SRPK1 (BioGRID) [PMID 23602568, 34079125]; SRPK2 (IntAct/BioGRID) [PMID 23602568, 26167880, 33961781, 34079125]; SRRM2 (IntAct/BioGRID) [PMID 16159877, 28877994]; SRRT (IntAct/BioGRID) [PMID 28877994, 35831314]; SSR1 (IntAct) [PMID 28877994]; SSTR3 (IntAct/BioGRID) [PMID 19071123]; SSUH2 (BioGRID) [PMID 33961781]; STAU1 (BioGRID) [PMID 36232890]; STK24 (BioGRID) [PMID 35831314]; STOML2 (IntAct) [PMID 28877994]; STON2 (IntAct) [PMID 28877994]; STRN4 (BioGRID) [PMID 34079125]; STX17 (BioGRID) [PMID 33961781]; SUMO1 (BioGRID) [PMID 33961781]; SVIL (BioGRID) [PMID 34079125]; TAS2R42 (BioGRID) [PMID 33961781]; TCHP (BioGRID) [PMID 34079125]; TDRD3 (BioGRID) [PMID 34079125]; THOC5 (BioGRID) [PMID 22939629]; TIPARP (BioGRID) [PMID 35439318]; TJP1 (IntAct/BioGRID/HPRD) [PMID 7542259, 9792688, 10026224, 10575001, 24255178, 26344197 and 2 more]; TMEM14B (BioGRID) [PMID 33961781]; TNRC6A (BioGRID) [PMID 28813667].
TJP2 interacts with TP53BP2 (BioGRID) [PMID 34079125]; TPX2 (BioGRID) [PMID 33961781]; TRAF6 (IntAct/BioGRID) [PMID 17353931]; TRIM67 (BioGRID) [PMID 36215168]; TRIP6 (BioGRID) [PMID 34079125]; TTC28 (BioGRID) [PMID 34079125]; TTF2 (BioGRID) [PMID 34079125]; UBE2A (BioGRID) [PMID 28031328]; UBN1 (BioGRID) [PMID 22939629]; UBP1 (BioGRID) [PMID 34079125]; UQCR11 (BioGRID) [PMID 33961781]; USP53 (BioGRID) [PMID 34079125]; USP54 (BioGRID) [PMID 34079125]; VASP (BioGRID) [PMID 34079125]; VIRMA (BioGRID) [PMID 29507755]; VRK1 (BioGRID) [PMID 28927264]; WDHD1 (BioGRID) [PMID 35831314]; WDR5 (BioGRID) [PMID 33022573]; WWP1 (BioGRID) [PMID 35264565]; WWTR1 (IntAct) [PMID 20850437]; XPO1 (BioGRID) [PMID 26673895]; YAP1 (IntAct/BioGRID) [PMID 24255178, 34079125]; YWHAB (IntAct/BioGRID/HPRD) [PMID 15324660, 17353931]; YWHAE (BioGRID) [PMID 35271311]; YWHAG (IntAct/BioGRID/HPRD) [PMID 15324660, 17353931, 28514442, 33961781, 36931259].
TJP2 interacts with YWHAH (IntAct/BioGRID) [PMID 28514442, 33961781, 36931259]; YWHAQ (IntAct/BioGRID) [PMID 17353931, 26344197]; YWHAZ (IntAct/BioGRID/HPRD) [PMID 15324660, 17353931, 35271311]; ZMYM3 (BioGRID) [PMID 22939629]; ZRANB1 (BioGRID) [PMID 35944360]; ZUP1 (BioGRID) [PMID 29576527]; ZYX (IntAct/BioGRID) [PMID 22665060, 34079125].